# cholesterol-protein transferase activity

Organism: Sus scrofa
Source: Gene Ontology annotations
Aspect: molecular function
Evidence codes: IEA electronic annotation

Catalysis of the reaction: cholesterol + glycyl-L-cysteinyl-[protein] + H+ = [protein]-C-terminal glycyl cholesterol ester + N-terminal L-cysteinyl-[protein].

Genes annotated directly (1):
- SHH (sonic hedgehog signaling molecule): enables, IEA

Identifier: GO:0140853
Parent terms: is a transferase activity; is a catalytic activity, acting on a protein
